Organism: Mus musculus
Source: miEAA, miRWalk GO mature

microRNAs (3):
- mmu-miR-124-3p
- mmu-let-7b-5p
- mmu-miR-375-3p

microRNA set: GO0060547 negative regulation of necrotic cell death
